Familial dilated cardiomyopathy
Homo sapiens, Enrichr library Rare Diseases AutoRIF ARCHS4 Predictions

Set type: genes associated with a disease
Resource: https://amp.pharm.mssm.edu/geneshot/

Genes (200):
CASQ2, TRDN, NEXN, PLPP7, TNNT1, MYO18B, FXYD1, MYOT, SMPX, RBM24, FHOD3, SORBS1, PPP1R12B, TCAP, CKM, MYOM3, PERM1, TMOD4, NRAP, AMPD1, RP11-415I12.2, SLC41A1, MAP4, LAMA2, SPEG,
ITGB1BP2, MYH2, TNNC2, TNNI3, POPDC2, HSPB6, ITGA7, SMTNL2, ATP2A1, SEMA6C, KIF1C, CORO6, CLIC5, C10orf71, FABP3, DES, PGM1, CAVIN4, MYF6, PTP4A3, AGL, PRSS42P, NFE2L1, LRRC14B, JPH2,
OBSCN, LRRC39, CAND2, KLHL40, HRC, TNNT3, SVIL, MYOM2, SYNPO2L, ADPRHL1, TMEM38A, ASB11, XIRP1, MYL4, ANKRD23, TTN, LDHD, MYL3, CSRP3, PRSS44P, XIRP2, WI2-1896O14.1, PACSIN3, TNNC1, FBXO40,
NT5C1A, MYBPC2, ADCY5, SLC25A4, MB, CASQ1, POPDC1, ANKRD1, TPM2, PPDPFL, KIF13A, GYS1, ALPK3, HHATL, MYBPC1, NEBL, CA3, CMYA5, NPY6RP, MYADML2, SGCA, KLHL31, RPL3L, MYO18A, SHISA4,
MYOZ1, COX6A2, SMYD1, ENO3, STAC3, OGDH, STYXL2, SMTNL1, CH17-472G23.4, TOM1L2, ASB2, NMRK2, TRIM63, PDE4DIP, FHL2, ANKRD2, KLHL41, TECRL, ACTA1, CTNNA3, MLIP, PALM2AKAP2, NEB, RP11-766F14.2, SRL,
SNTA1, MYPN, SYNPO, HSPB8, TRIM54, PGAM2, MYOM1, CKMT2, ATP2A2, SYNM, ALPK2, RPL7P3, ADSS1, PROB1, TXLNB, PPP1R3A, LDB3, MYZAP, DHRS7C, PPP1R3C, TACC2, HSPB2-C11orf52, RYR2, ACO2, FHL1,
SMCO1, MYH7, GPD1L, ZBTB47, SCN4A, PYGM, ACTN2, MYLK2, SLN, PDLIM5, SH3BGR, PFKM, MYBPC3, FBP2, HJV, MYOZ2, MYL1, S100A1, MFN2, COQ8A, FITM1, KLHL38, UNC45B, RYR1, HSPB7,
TNNT2, AC013461.1, SYPL2, TNNI1, PLN, PRKACA, DUSP13B, LRRC2, PDLIM3, TCEA3, HSPB3, CACNA1S, CACNG1, LMOD2, PKP2, USP13, TNNI2, SCN5A, PEBP4, SGCG, DCAF6, FYCO1, RHOQ, APOBEC2, ASB10
